Organism: Homo sapiens
Source: miEAA, GO Annotations indirect mature

microRNAs (11):
hsa-miR-6797-5p, hsa-miR-4779, hsa-miR-1249-5p, hsa-miR-3126-5p, hsa-miR-320a-3p, hsa-miR-6746-5p, hsa-miR-8085, hsa-miR-149-3p, hsa-miR-6731-5p, hsa-miR-4734, hsa-miR-6875-5p

microRNA set: cellular response to mercury ion (GO:0071288)
